# Infarction, Middle Cerebral Artery

Organism: Homo sapiens
Source: Comparative Toxicogenomics Database

Therapeutic target genes (6):
- SPHK2 (sphingosine kinase 2): PMID 23043544
- PLAU (plasminogen activator, urokinase): PMID 11677890, 15181847, 17702958
- ADORA1 (adenosine A1 receptor): PMID 23437309
- PLAT (plasminogen activator, tissue type): PMID 12297567, 17690543, 18453163, 20547619, 29651748
- NGF (nerve growth factor): PMID 10408807
- CCL2 (C-C motif chemokine ligand 2): PMID 12374626, 23043544, 25257527

Marker or mechanism genes (32):
- AGER (advanced glycosylation end-product specific receptor): PMID 25446913
- ALOX5 (arachidonate 5-lipoxygenase): PMID 19309543
- ATF3 (activating transcription factor 3): PMID 12374626
- C3 (complement C3): PMID 23199288
- CCL2 (C-C motif chemokine ligand 2): PMID 12374626, 23043544, 25257527
- CCL7 (C-C motif chemokine ligand 7): PMID 12374626
- CXCL2 (C-X-C motif chemokine ligand 2): PMID 12374626
- CXCR2 (C-X-C motif chemokine receptor 2): PMID 25257527
- EDN1 (endothelin 1): PMID 17197033
- F2 (coagulation factor II, thrombin): PMID 29651748
- FGF21 (fibroblast growth factor 21): PMID 25257527
- FOS (Fos proto-oncogene, AP-1 transcription factor subunit): PMID 12374626
- GABRA6 (gamma-aminobutyric acid type A receptor subunit alpha6): PMID 25257527
- HSPD1 (heat shock protein family D (Hsp60) member 1): PMID 12374626
- ICAM1 (intercellular adhesion molecule 1): PMID 12374626
- IGF1 (insulin like growth factor 1): PMID 25257527
- IL11 (interleukin 11): PMID 25257527
- IL1B (interleukin 1 beta): PMID 25257527
- IL22 (interleukin 22): PMID 25257527
- IL6 (interleukin 6): PMID 12374626, 21940958, 25257527
- IL6R (interleukin 6 receptor): PMID 21940958
- IL6ST (interleukin 6 cytokine family signal transducer): PMID 21940958
- JUNB (JunB proto-oncogene, AP-1 transcription factor subunit): PMID 12374626
- MMP9 (matrix metallopeptidase 9): PMID 19309543
- PLD1 (phospholipase D1): PMID 12374626
- S100A5 (S100 calcium binding protein A5): PMID 25257527
- SERPINH1 (serpin family H member 1): PMID 12374626
- SMOX (spermine oxidase): PMID 30576531
- SOD2 (superoxide dismutase 2): PMID 21940958
- STAT3 (signal transducer and activator of transcription 3): PMID 21940958
- TNFAIP6 (TNF alpha induced protein 6): PMID 12374626
- XDH (xanthine dehydrogenase): PMID 12374626

Identifier: MESH:D020244
